Organism: Mus musculus
Source: MSigDB 2026.2.Mm, Mammalian Phenotype Ontology

Members (67):
Il1rl1, Il17b, Ms4a4a, Vipr2, Tnfsf11, Prkcq, Ccr6, Vav1, Maf, Chi3l1, Il1b, Rftn1, Icosl, Cxcl16, Mir155, Stat6, Tnfsf14, Tnfsf4, Icos, Mgat5, Nfatc1, Rnf128, Ccl2, B2m, Ccr4,
Map4k3, Il2rg, Il21r, Il6st, Il13, Mir21a, Batf, Rasal3, Rbpj, Arhgef5, Il4, Cadm1, Cd28, Rsad2, Il4ra, Fpr2, Rad50, Il20rb, Nfkb1, Klra8, Ppp3ca, Slamf6, Nfil3, Gadd45b, Ccrl2,
Il13ra2, Sash3, C3ar1, Gimap5, Sbsn, Il25, Cd1d1, Orai1, Clnk, Nfatc2ip, Col10a1, Tnfrsf9, Nfatc2, Ebi3, Mgl2, 1700016L21Rik, Vtcn1

Set: MP_DECREASED_INTERLEUKIN_4_SECRETION
reduction in the production or release of a soluble factor produced by activated T-cells that induces the expression of MHC class II genes and FC receptors on B-cells and causes their proliferation and differentiation; it also acts on T-cells, mast cells and several other hematopoietic lineage cells
Exact source: MP:0008700
